# congenital disorder of glycosylation Iaa

Organism: Rattus norvegicus
Source: Alliance of Genome Resources disease annotations
Evidence codes: IEA electronic annotation

A congenital disorder of glycosylation I that is characterized by fibroblasts with reduced dolichol profiles and enhanced accumulation of free cholesterol and has material basis in homozygous mutation in the NUS1 gene on chromosome 6q22.

Associated genes (1):
- Nus1 (NUS1 dehydrodolichyl diphosphate synthase subunit): implicated via orthology, IEA based on NUS1 (Hsa)

Identifier: DOID:0080553
Synonyms: CDG1AA; congenital disorder of glycosylation 1aa; congenital disorder of glycosylation type 1AA; congenital disorder of glycosylation type Iaa
Parent terms: is a congenital disorder of glycosylation type I; is a autosomal recessive disease
